# absent rectum

Organism: Mus musculus
Source: Mouse Genome Informatics, Mammalian Phenotype annotations of single-gene genotypes

absence or loss of the terminal portion of the intestinal tube adjacent to the anus

Genes whose perturbation gives this phenotype (3):
- Fgf10 (fibroblast growth factor 10): Fgf10<tm1Ska>/Fgf10<tm1Ska> PMID:15234214
- Fgfr2 (fibroblast growth factor receptor 2): Fgfr2<tm1.1Dsn>/Fgfr2<tm1.1Dsn> PMID:15234214
- Wnt5a (WNT family member 5A): Wnt5a<tm1Amc>/Wnt5a<tm1Amc> PMID:19577771

Identifier: MP:0009509
Parent terms: is a abnormal rectum morphology
